# Eye-retinal Bipolar Neuron

Organism: Homo sapiens
Source: Enrichr library Tabula Sapiens
Set type: marker genes of a cell type
Resource: https://tabula-sapiens-portal.ds.czbiohub.org/

Genes (98):
- ACTG1 (actin gamma 1)
- APOE (apolipoprotein E)
- ATP1A3 (ATPase Na+/K+ transporting subunit alpha 3)
- ATP1B1 (ATPase Na+/K+ transporting subunit beta 1)
- ATP5F1E (ATP synthase F1 subunit epsilon)
- BASP1 (brain abundant membrane attached signal protein 1)
- BEX3 (brain expressed X-linked 3)
- CALM1 (calmodulin 1)
- CALM2 (calmodulin 2)
- CCNI (cyclin I)
- CHCHD2 (coiled-coil-helix-coiled-coil-helix domain containing 2)
- CLU (clusterin)
- COX4I1 (cytochrome c oxidase subunit 4I1)
- COX5B (cytochrome c oxidase subunit 5B)
- COX6C (cytochrome c oxidase subunit 6C)
- COXFA4 (cytochrome c oxidase associated subunit FA4)
- CPE (carboxypeptidase E)
- CRABP1 (cellular retinoic acid binding protein 1)
- DDX17 (DEAD-box helicase 17)
- DPYSL2 (dihydropyrimidinase like 2)
- EEF1A1 (eukaryotic translation elongation factor 1 alpha 1)
- EIF1 (eukaryotic translation initiation factor 1)
- FAU (FAU ubiquitin like and ribosomal protein S30 fusion)
- FTH1 (ferritin heavy chain 1)
- FTL (ferritin light chain)
- GAPDH (glyceraldehyde-3-phosphate dehydrogenase)
- GLUL (glutamate-ammonia ligase)
- GNAS (GNAS complex locus)
- GNG13 (G protein subunit gamma 13)
- GPX3 (glutathione peroxidase 3)
- H3-3B (H3.3 histone B)
- HNRNPA2B1 (heterogeneous nuclear ribonucleoprotein A2/B1)
- HSP90AA1 (heat shock protein 90 alpha family class A member 1)
- HSP90AB1 (heat shock protein 90 alpha family class B member 1)
- ITM2B (integral membrane protein 2B)
- MAP1B (microtubule associated protein 1B)
- MGARP (mitochondria localized glutamic acid rich protein)
- MT-ATP6 (mitochondrially encoded ATP synthase 6)
- MT-CO1 (mitochondrially encoded cytochrome c oxidase I)
- MT-CO2 (mitochondrially encoded cytochrome c oxidase II)
- MT-CO3 (mitochondrially encoded cytochrome c oxidase III)
- MT-CYB (mitochondrially encoded cytochrome b)
- MT-ND1 (mitochondrially encoded NADH dehydrogenase 1)
- MT-ND2 (mitochondrially encoded NADH dehydrogenase 2)
- MT-ND3 (mitochondrially encoded NADH dehydrogenase 3)
- MT-ND4 (mitochondrially encoded NADH dehydrogenase 4)
- MT-ND5 (mitochondrially encoded NADH dehydrogenase 5)
- NUCKS1 (nuclear casein kinase and cyclin dependent kinase substrate 1)
- PAX6 (paired box 6)
- PCP4 (Purkinje cell protein 4)
- PEBP1 (phosphatidylethanolamine binding protein 1)
- PKM (pyruvate kinase M1/2)
- PRDX2 (peroxiredoxin 2)
- PTGDS (prostaglandin D2 synthase)
- PTMA (prothymosin alpha)
- PTMS (parathymosin)
- RORB (RAR related orphan receptor B)
- RPL11 (ribosomal protein L11)
- RPL15 (ribosomal protein L15)
- RPL21 (ribosomal protein L21)
- RPL28 (ribosomal protein L28)
- RPL3 (ribosomal protein L3)
- RPL32 (ribosomal protein L32)
- RPL34 (ribosomal protein L34)
- RPL35A (ribosomal protein L35a)
- RPL37A (ribosomal protein L37a)
- RPL41 (ribosomal protein L41)
- RPL8 (ribosomal protein L8)
- RPL9 (ribosomal protein L9)
- RPLP1 (ribosomal protein lateral stalk subunit P1)
- RPS13 (ribosomal protein S13)
- RPS14 (ribosomal protein S14)
- RPS15 (ribosomal protein S15)
- RPS18 (ribosomal protein S18)
- RPS23 (ribosomal protein S23)
- RPS24 (ribosomal protein S24)
- RPS27 (ribosomal protein S27)
- RPS27A (ribosomal protein S27a)
- RPS28 (ribosomal protein S28)
- RPS29 (ribosomal protein S29)
- RPS3 (ribosomal protein S3)
- RPS3A (ribosomal protein S3A)
- RPS7 (ribosomal protein S7)
- RPS9 (ribosomal protein S9)
- RTN4 (reticulon 4)
- SEPTIN7 (septin 7)
- SNAP25 (synaptosome associated protein 25)
- SRP14 (signal recognition particle 14)
- STMN1 (stathmin 1)
- SYT1 (synaptotagmin 1)
- TERF2IP (TERF2 interacting protein)
- TPI1 (triosephosphate isomerase 1)
- UBB (ubiquitin B)
- VAMP2 (vesicle associated membrane protein 2)
- VDAC1 (voltage dependent anion channel 1)
- VIM (vimentin)
- YWHAB (tyrosine 3-monooxygenase/tryptophan 5-monooxygenase activation protein beta)
- ZEB2 (zinc finger E-box binding homeobox 2)
